GO term: uracil:monoatomic cation symporter activity
Species: Escherichia coli K-12
Database: Gene Ontology annotations
Description: Enables the transfer of a solute or solutes from one side of a membrane to the other according to the reaction: uracil(out) + cation(out) = uracil(in) + cation(in).
Identifier: GO:0015505
Parent terms: is a uracil transmembrane transporter activity; is a nucleobase:monoatomic cation symporter activity
Aspect: molecular function
Evidence codes: IBA biological aspect of ancestor; IDA direct assay; RCA reviewed computational analysis

Genes annotated directly (2):
- rutG (pyrimidine:H(+) symporter): enables, IDA PMID:29437264; IBA
- uraA (uracil:H(+) symporter UraA): enables, IDA PMID:29437264; IBA; RCA PMID:21423164
